oxidoreductase activity, acting on paired donors, with incorporation or reduction of molecular oxygen
Nakaseomyces glabratus CBS 138, Gene Ontology annotations

Catalysis of an oxidation-reduction (redox) reaction in which hydrogen or electrons are transferred from each of two donors, and molecular oxygen is reduced or incorporated into a donor.

Identifier: GO:0016705
Parent terms: is a oxidoreductase activity
Child terms with annotated genes: 3-demethoxyubiquinol 3-hydroxylase activity (1); 2-oxoglutarate-dependent dioxygenase activity (2); oxidoreductase activity, acting on paired donors, with incorporation or reduction of molecular oxygen, NAD(P)H as one donor, and incorporation of one atom of oxygen (1); oxidoreductase activity, acting on paired donors, with oxidation of a pair of donors resulting in the reduction of molecular oxygen to two molecules of water (2)
Aspect: molecular function
Evidence codes: IEA electronic annotation

Genes annotated directly: enables, IEA (5):
- CAGL0F02607g
- CAGL0F08239g
- CAGL0J02816g
- ERG11 (sterol 14-demethylase)
- ERG5 (C-22 sterol desaturase)

Further genes annotated to more specific terms (4):
CAGL0H00528g, CAGL0I00418g, CAGL0K10274g, SUR2
